Organism: Schizosaccharomyces pombe
Source: Gene Ontology annotations
Aspect: cellular component
Evidence codes: IBA biological aspect of ancestor; ISO sequence orthology; ISS sequence or structural similarity

Genes annotated directly (3):
- mrs6: part of, IBA
- bet4: part of, ISS; IBA
- ptb1: part of, ISO; ISS; IBA

GO term: Rab-protein geranylgeranyltransferase complex
An protein-containing complex which catalyzes of the transfer of a geranyl-geranyl group from geranylgeranyl pyrophosphate to a Rab protein. In mammals it is composed of an alpha and a beta subunit, and associates with an accessory protein Rep (Rab escort protein).
Identifier: GO:0005968
Synonyms: GGTase-II complex; Rab geranylgeranyltransferase complex; RabGGTase complex
Parent terms: is a transferase complex; part of cytoplasm
